Gene set: Retina (part 4 of 4)
Species: Homo sapiens
Database: Enrichr library Jensen TISSUES
Set type: genes or proteins expressed in a tissue or cell type
Resource: http://tissues.jensenlab.org/

Genes, continued:
SDHB, SDHC, SDHD, SDK2, SDR39U1, SDS, SDSL, SEBOX, SEC11A, SEC11C, SEC13, SEC14L1, SEC14L2, SEC14L3, SEC14L5, SEC14L6, SEC16A, SEC16B, SEC22A, SEC22C, SEC23A, SEC23B, SEC23IP, SEC24A, SEC24B,
SEC24C, SEC31A, SEC31B, SEC61A1, SEC61A2, SEC61B, SEC61G, SEC62, SEC63, SECISBP2, SECISBP2L, SEH1L, SEL1L, SEL1L2, SEL1L3, SELE, SELENBP1, SELENOF, SELENOH, SELENOI, SELENOK, SELENOM, SELENON, SELENOO, SELENOS,
SELENOT, SELENOW, SEM1, SEMA3A, SEMA3C, SEMA3F, SEMA3G, SEMA4A, SEMA4B, SEMA4C, SEMA4D, SEMA4F, SEMA6A, SEMA6D, SEMA7A, SENP1, SENP2, SENP3, SENP5, SENP8, SEPHS1, SEPHS2, SEPTIN1, SEPTIN10, SEPTIN11,
SEPTIN14, SEPTIN2, SEPTIN3, SEPTIN4, SEPTIN5, SEPTIN6, SEPTIN7, SEPTIN8, SEPTIN9, SERAC1, SERBP1, SERF1A, SERF1B, SERF2, SERGEF, SERHL2, SERINC1, SERINC3, SERINC5, SERP1, SERP2, SERPINA1, SERPINA3, SERPINA5, SERPINA6,
SERPINA7, SERPINB1, SERPINB12, SERPINB6, SERPINB8, SERPINB9, SERPINC1, SERPINE2, SERPINF1, SERPINF2, SERPING1, SERPINH1, SERPINI1, SERPINI2, SERTAD1, SERTAD2, SESN1, SESN2, SESN3, SET, SETBP1, SETD1A, SETD1B, SETD2, SETD3,
SETD5, SETD7, SETD9, SETDB1, SETMAR, SETX, SEZ6L, SEZ6L2, SF1, SF3A1, SF3A2, SF3A3, SF3B1, SF3B2, SF3B3, SF3B4, SF3B5, SF3B6, SFN, SFPQ, SFR1, SFRP1, SFRP2, SFRP4, SFRP5,
SFSWAP, SFT2D1, SFT2D3, SFXN1, SFXN2, SFXN3, SFXN4, SFXN5, SGCD, SGCE, SGCG, SGF29, SGIP1, SGK1, SGO1, SGPL1, SGSH, SGSM2, SGSM3, SGTA, SGTB, SH2B1, SH2B2, SH2B3, SH2D3A,
SH2D4A, SH3BGRL, SH3BGRL2, SH3BGRL3, SH3BP1, SH3BP2, SH3BP4, SH3BP5, SH3BP5L, SH3GL1, SH3GL2, SH3GL3, SH3GLB1, SH3GLB2, SH3KBP1, SH3PXD2A, SH3PXD2B, SH3RF2, SH3TC2, SH3YL1, SHANK1, SHANK2, SHARPIN, SHC1, SHE,
SHFL, SHISA3, SHISA4, SHISA5, SHKBP1, SHLD2, SHMT1, SHMT2, SHOC2, SHOX, SHOX2, SHPK, SHPRH, SHROOM2, SHROOM3, SHTN1, SIAE, SIAH1, SIDT2, SIGMAR1, SIK1, SIK2, SIK3, SIL1, SIMC1,
SIN3A, SIN3B, SINHCAF, SIPA1, SIPA1L1, SIPA1L2, SIPA1L3, SIRAL1, SIRPA, SIRPB1, SIRPG, SIRT1, SIRT2, SIRT3, SIRT5, SIX3, SIX5, SIX6, SKA1, SKA2, SKIC2, SKIC3, SKIC8, SKIDA1, SKIL,
SKP1, SLAIN1, SLAIN2, SLAMF7, SLBP, SLC10A1, SLC10A7, SLC11A2, SLC12A1, SLC12A2, SLC12A4, SLC12A5, SLC12A6, SLC12A7, SLC12A9, SLC13A5, SLC14A1, SLC15A2, SLC15A3, SLC15A4, SLC16A1, SLC16A10, SLC16A12, SLC16A14, SLC16A2,
SLC16A3, SLC16A4, SLC16A8, SLC16A9, SLC17A1, SLC17A2, SLC17A4, SLC17A5, SLC17A6, SLC17A7, SLC17A8, SLC18A2, SLC18B1, SLC19A2, SLC19A3, SLC1A1, SLC1A2, SLC1A3, SLC1A4, SLC1A5, SLC1A6, SLC1A7, SLC20A1, SLC20A2, SLC22A15,
SLC22A17, SLC22A23, SLC22A5, SLC22A8, SLC22A9, SLC23A1, SLC23A2, SLC24A1, SLC24A2, SLC24A3, SLC24A4, SLC25A1, SLC25A10, SLC25A11, SLC25A12, SLC25A13, SLC25A14, SLC25A17, SLC25A18, SLC25A19, SLC25A2, SLC25A20, SLC25A21, SLC25A22, SLC25A23,
SLC25A24, SLC25A25, SLC25A27, SLC25A28, SLC25A29, SLC25A3, SLC25A31, SLC25A32, SLC25A33, SLC25A36, SLC25A4, SLC25A40, SLC25A42, SLC25A44, SLC25A46, SLC25A47, SLC25A5, SLC25A51, SLC25A52, SLC25A6, SLC26A10P, SLC26A11, SLC26A7, SLC26A9, SLC27A1,
SLC27A2, SLC27A3, SLC27A4, SLC27A6, SLC28A1, SLC29A1, SLC29A2, SLC29A3, SLC2A1, SLC2A10, SLC2A11, SLC2A12, SLC2A13, SLC2A14, SLC2A3, SLC2A4, SLC2A5, SLC2A8, SLC30A1, SLC30A5, SLC30A6, SLC30A7, SLC30A8, SLC30A9, SLC31A2,
SLC32A1, SLC33A1, SLC34A3, SLC35A2, SLC35A3, SLC35A4, SLC35A5, SLC35B1, SLC35B2, SLC35B4, SLC35D1, SLC35D2, SLC35E1, SLC35E2A, SLC35E2B, SLC35E3, SLC35F1, SLC35F6, SLC36A4, SLC37A3, SLC38A1, SLC38A10, SLC38A11, SLC38A2, SLC38A7,
SLC38A9, SLC39A1, SLC39A10, SLC39A11, SLC39A12, SLC39A13, SLC39A14, SLC39A4, SLC39A6, SLC39A7, SLC39A9, SLC3A2, SLC40A1, SLC41A1, SLC41A2, SLC41A3, SLC43A2, SLC43A3, SLC44A1, SLC44A2, SLC44A3, SLC46A1, SLC46A3, SLC47A1, SLC47A2,
SLC48A1, SLC49A4, SLC4A1, SLC4A10, SLC4A11, SLC4A1AP, SLC4A2, SLC4A3, SLC4A4, SLC4A5, SLC4A7, SLC4A8, SLC50A1, SLC5A3, SLC5A6, SLC60A1, SLC61A1, SLC66A1LP, SLC66A2, SLC67A1, SLC6A1, SLC6A11, SLC6A12, SLC6A13, SLC6A15,
SLC6A17, SLC6A2, SLC6A20, SLC6A3, SLC6A5, SLC6A6, SLC6A8, SLC6A9, SLC71A2, SLC75A1, SLC7A1, SLC7A11, SLC7A14, SLC7A5, SLC7A6OS, SLC7A8, SLC8A1, SLC8A2, SLC8A3, SLC8B1, SLC9A1, SLC9A2, SLC9A4, SLC9A6, SLC9A7,
SLC9B2, SLC9D1, SLCO2A1, SLCO2B1, SLCO3A1, SLCO4A1, SLCO4C1, SLCO6A1, SLF1, SLF2, SLFN5, SLIRP, SLITRK2, SLK, SLMAP, SLPI, SLTM, SLU7, SLX9, SMAD1, SMAD2, SMAD3, SMAD4, SMAD6, SMAD9,
SMAP1, SMAP2, SMARCA1, SMARCA2, SMARCA4, SMARCA5, SMARCAD1, SMARCAL1, SMARCB1, SMARCC1, SMARCC2, SMARCD1, SMARCD2, SMARCD3, SMARCE1, SMC1A, SMC1B, SMC3, SMC4, SMC5, SMC6, SMCHD1, SMCO2, SMCO3, SMCR8,
SMDT1, SMG1, SMG5, SMG6, SMG7, SMG8, SMG9, SMIM15, SMIM24, SMIM29, SMIM7, SMIM8, SMN1, SMN2, SMNDC1, SMOC2, SMOX, SMPD1, SMPD2, SMPD3, SMPD4, SMPDL3A, SMS, SMTN, SMTNL2,
SMU1, SMUG1, SMURF1, SMURF2, SMYD3, SMYD4, SMYD5, SNAI2, SNAP23, SNAP25, SNAP29, SNAP47, SNAP91, SNAPC1, SNAPC4, SNAPC5, SNAPIN, SNCA, SNCB, SNCG, SND1, SNED1, SNF8, SNHG32, SNN,
SNPH, SNRK, SNRNP200, SNRNP25, SNRNP27, SNRNP40, SNRNP48, SNRNP70, SNRPA, SNRPA1, SNRPB, SNRPB2, SNRPC, SNRPD1, SNRPD2, SNRPD3, SNRPE, SNRPF, SNRPG, SNRPN, SNTA1, SNTB1, SNTB2, SNU13, SNUPN,
SNURF, SNW1, SNX1, SNX10, SNX11, SNX12, SNX13, SNX14, SNX15, SNX16, SNX17, SNX18, SNX19, SNX2, SNX22, SNX25, SNX27, SNX29, SNX3, SNX30, SNX31, SNX32, SNX4, SNX5, SNX6,
SNX7, SNX8, SNX9, SOAT1, SOBP, SOCS3, SOD1, SOD2, SOD3, SON, SORBS1, SORBS2, SORBS3, SORCS1, SORCS2, SORD, SORL1, SORT1, SOS1, SOS2, SOSTDC1, SOWAHC, SOX10, SOX13, SOX4,
SOX8, SOX9, SP100, SP110, SP2, SP3, SP4, SP8, SPAG1, SPAG16, SPAG17, SPAG7, SPAG8, SPAG9, SPAM1, SPANXD, SPARC, SPARCL1, SPART, SPAST, SPATA13, SPATA16, SPATA18, SPATA2, SPATA20,
SPATA2L, SPATA31G1, SPATA33, SPATA7, SPATA9, SPATC1L, SPATS2, SPATS2L, SPCS1, SPCS2, SPCS3, SPDYA, SPECC1, SPECC1L, SPEF2, SPEG, SPEN, SPG11, SPG21, SPG7, SPHAR, SPHK1, SPIN1, SPIN3, SPINK4,
SPINT2, SPIRE1, SPIRE2, SPMIP4, SPMIP5, SPNS1, SPNS2, SPOCK1, SPOCK2, SPON2, SPOP, SPOPL, SPP1, SPPL2A, SPR, SPRED1, SPRED2, SPRY1, SPRY2, SPRYD3, SPRYD4, SPRYD7, SPTA1, SPTAN1, SPTB,
SPTBN1, SPTBN2, SPTBN4, SPTBN5, SPTLC1, SPTLC2, SPTLC3, SPTSSA, SPTY2D1, SQLE, SQOR, SQSTM1, SRA1, SRBD1, SRC, SRCAP, SRCIN1, SREBF2, SREK1, SRF, SRFBP1, SRGAP1, SRGAP2, SRGAP3, SRGN,
SRI, SRL, SRM, SRMS, SRP14, SRP19, SRP54, SRP68, SRP72, SRP9, SRPK1, SRPK2, SRPK3, SRPRA, SRPRB, SRPX, SRR, SRRD, SRRM1, SRRM2, SRRM3, SRRT, SRSF1, SRSF10, SRSF11,
SRSF12, SRSF2, SRSF3, SRSF4, SRSF5, SRSF6, SRSF7, SRSF9, SS18, SS18L1, SS18L2, SSB, SSBP1, SSBP2, SSBP3, SSC5D, SSH1, SSH3, SSPN, SSR1, SSR2, SSR3, SSR4, SSRP1, SSTR2,
SSTR4, SSU72, SSUH2, SSX2IP, ST13, ST14, ST18, ST3GAL4, ST3GAL5, ST6GAL1, ST6GALNAC2, ST6GALNAC5, ST7, ST7L, ST8SIA6, STAB1, STAB2, STAC2, STAG1, STAG2, STAG3, STAM, STAM2, STAMBP, STAMBPL1,
STARD10, STARD3NL, STARD7, STARD8, STARD9, STAT1, STAT2, STAT3, STAT4, STAT5A, STAT5B, STAT6, STAU1, STAU2, STBD1, STEAP3, STEAP4, STEEP1, STIL, STIM1, STIM2, STIP1, STK10, STK11, STK11IP,
STK25, STK26, STK3, STK31, STK32B, STK32C, STK36, STK38, STK38L, STK39, STK4, STK40, STMN1, STMN2, STMN3, STMN4, STOM, STOML2, STOML3, STON1, STON2, STOX1, STPG4, STRA13, STRA6,
STRAP, STRBP, STRIP1, STRIP2, STRN, STRN3, STRN4, STS, STT3A, STT3B, STUB1, STUM, STX10, STX12, STX16, STX17, STX18, STX19, STX1A, STX1B, STX2, STX3, STX4, STX5, STX6,
STX7, STX8, STXBP1, STXBP2, STXBP3, STXBP4, STXBP5, STXBP5L, STXBP6, STYXL2, SUB1, SUCLA2, SUCLG1, SUCLG2, SUCO, SUDS3, SUGCT, SUGP1, SUGP2, SUGT1, SULF1, SULT1A1, SULT1A2, SULT1A4, SULT1C3,
SULT2B1, SULT4A1, SUMF2, SUMO1, SUMO2, SUMO3, SUMO4, SUN1, SUN2, SUOX, SUPT16H, SUPT20H, SUPT4H1, SUPT5H, SUPT6H, SUPT7L, SUPV3L1, SURF1, SURF2, SURF4, SUSD6, SUZ12, SV2A, SV2B, SV2C,
SVIL, SVIP, SVOP, SWAP70, SYAP1, SYBU, SYCE2, SYCN, SYCP1, SYCP3, SYDE1, SYDE2, SYF2, SYK, SYMPK, SYN1, SYN3, SYNCRIP, SYNDIG1, SYNE1, SYNE2, SYNE3, SYNGAP1, SYNGR1, SYNGR2,
SYNGR3, SYNJ1, SYNJ2, SYNJ2BP, SYNM, SYNPO, SYNPO2, SYNPR, SYNRG, SYP, SYPL1, SYT1, SYT11, SYT12, SYT13, SYT14, SYT2, SYT3, SYT4, SYT5, SYT6, SYT7, SYTL4, SYVN1, SZRD1,
SZT2, TAB1, TAB2, TAB3, TAC3, TACC1, TACC2, TACO1, TACSTD2, TADA1, TADA2A, TADA2B, TADA3, TAF1, TAF10, TAF11, TAF12, TAF15, TAF1L, TAF2, TAF3, TAF4, TAF5, TAF5L, TAF6,
TAF6L, TAF7, TAF8, TAF9, TAF9B, TAFA4, TAGLN, TAGLN2, TAGLN3, TAL1, TALDO1, TAMALIN, TAMM41, TANC1, TANC2, TANGO2, TANGO6, TANK, TAOK1, TAOK2, TAOK3, TAP1, TAP2, TAPBP, TAPBPL,
TAPT1, TARBP1, TARBP2, TARDBP, TARS1, TARS2, TARS3, TAS1R1, TASOR, TASP1, TATDN1, TATDN2, TATDN3, TAX1BP1, TAX1BP3, TBC1D1, TBC1D10A, TBC1D10B, TBC1D12, TBC1D13, TBC1D14, TBC1D15, TBC1D17, TBC1D2, TBC1D20,
TBC1D22A, TBC1D22B, TBC1D23, TBC1D24, TBC1D31, TBC1D32, TBC1D4, TBC1D5, TBC1D7, TBC1D8, TBC1D8B, TBC1D9, TBC1D9B, TBCA, TBCB, TBCC, TBCD, TBCE, TBCEL, TBCK, TBK1, TBKBP1, TBL1X, TBL1XR1, TBL1Y,
TBL2, TBL3, TBP, TBPL1, TBPL2, TBR1, TBX2, TBX21, TBXAS1, TCAF1, TCAF2, TCEA1, TCEA2, TCEAL1, TCEAL2, TCEAL3, TCEAL4, TCEAL5, TCEAL6, TCEAL7, TCEAL9, TCEANC2, TCERG1, TCERG1L, TCF12,
TCF20, TCF25, TCF3, TCF4, TCF7L1, TCF7L2, TCFL5, TCHH, TCHHL1, TCHP, TCIRG1, TCOF1, TCP1, TCP10L, TCP11L1, TCTA, TCTN3, TDO2, TDP2, TDRD15, TDRD3, TDRD5, TDRD7, TDRD9, TDRKH,
TEAD3, TECPR1, TECPR2, TECR, TECRL, TEDC1, TEDC2, TEFM, TEKT5, TELO2, TENM2, TENM3, TENM4, TENT4A, TENT4B, TENT5B, TENT5D, TEP1, TEPSIN, TERF1, TERF2, TERF2IP, TERT, TES, TESC,
TET2, TET3, TEX10, TEX11, TEX14, TEX15, TEX2, TEX261, TEX264, TEX35, TF, TFAM, TFAP2A, TFAP2B, TFAP2E, TFAP4, TFB1M, TFCP2, TFCP2L1, TFDP1, TFDP2, TFE3, TFEB, TFF1, TFG,
TFIP11, TFPI2, TFPT, TFR2, TFRC, TGFA, TGFB1, TGFB1I1, TGFB2, TGFBI, TGFBR2, TGFBR3, TGFBRAP1, TGIF1, TGIF2LX, TGM1, TGM2, TGM3, TGM4, TGM7, TGOLN2, TH, THADA, THAP10, THAP11,
THAP12, THAP2, THAP4, THAP7, THBS1, THBS2, THBS4, THEM4, THEM6, THG1L, THNSL1, THNSL2, THOC1, THOC2, THOC3, THOC5, THOC6, THOC7, THOP1, THRA, THRAP3, THSD7A, THSD7B, THUMPD1, THUMPD2,
THUMPD3, THY1, THYN1, TIA1, TIAL1, TIAM1, TICAM2, TIE1, TIGAR, TIGD1, TIGD2, TIGD4, TIGD5, TIGD7, TIMCC, TIMM10, TIMM10B, TIMM13, TIMM17A, TIMM17B, TIMM21, TIMM22, TIMM23B, TIMM29, TIMM44,
TIMM50, TIMM8A, TIMM8B, TIMM9, TIMMDC1, TIMP1, TIMP2, TIMP3, TINAGL1, TINF2, TIPE3, TIPRL, TIRAP, TJAP1, TJP1, TJP2, TJP3, TK1, TK2, TKFC, TKT, TLCD1, TLCD3B, TLCD4, TLE1,
TLE2, TLE3, TLE4, TLE5, TLK1, TLK2, TLL2, TLN1, TLN2, TLNRD1, TLR10, TLR3, TLR7, TLR9, TM2D1, TM2D2, TM2D3, TM4SF1, TM4SF4, TM6SF2, TM7SF2, TM9SF1, TM9SF2, TM9SF3, TM9SF4,
TMA16, TMA7, TMBIM1, TMBIM6, TMC2, TMC5, TMC6, TMC7, TMC8, TMCC1, TMCC2, TMCC3, TMCO1, TMED1, TMED10, TMED2, TMED3, TMED4, TMED5, TMED8, TMED9, TMEM102, TMEM106B, TMEM106C, TMEM107,
TMEM109, TMEM11, TMEM115, TMEM117, TMEM123, TMEM126A, TMEM126B, TMEM128, TMEM129, TMEM130, TMEM131, TMEM132A, TMEM134, TMEM138, TMEM140, TMEM141, TMEM143, TMEM144, TMEM147, TMEM14A, TMEM14B, TMEM14C, TMEM150A, TMEM160, TMEM161B,
TMEM163, TMEM165, TMEM167B, TMEM168, TMEM175, TMEM176A, TMEM176B, TMEM177, TMEM178A, TMEM18, TMEM183A, TMEM184B, TMEM184C, TMEM186, TMEM192, TMEM196, TMEM200A, TMEM201, TMEM203, TMEM204, TMEM205, TMEM208, TMEM209, TMEM214, TMEM215,
TMEM219, TMEM221, TMEM222, TMEM223, TMEM225, TMEM230, TMEM231, TMEM232, TMEM236, TMEM237, TMEM240, TMEM243, TMEM245, TMEM248, TMEM25, TMEM254, TMEM255B, TMEM256, TMEM258, TMEM259, TMEM263, TMEM268, TMEM33, TMEM35A, TMEM35B,
TMEM38A, TMEM38B, TMEM41B, TMEM43, TMEM44, TMEM47, TMEM50A, TMEM50B, TMEM53, TMEM54, TMEM59, TMEM59L, TMEM62, TMEM63A, TMEM63B, TMEM65, TMEM67, TMEM68, TMEM70, TMEM80, TMEM87A, TMEM9, TMEM92, TMEM94, TMEM95,
TMEM97, TMEM98, TMEM9B, TMF1, TMIE, TMLHE, TMOD1, TMOD2, TMOD3, TMOD4, TMPO, TMPPE, TMPRSS11A, TMPRSS13, TMPRSS15, TMPRSS9, TMSB10, TMSB4X, TMSB4Y, TMT1A, TMT1B, TMTC1, TMTC3, TMTC4, TMUB1,
TMUB2, TMX1, TMX2, TMX3, TMX4, TNC, TNFAIP1, TNFAIP3, TNFRSF10B, TNFRSF12A, TNFRSF14, TNFRSF1B, TNFRSF21, TNFSF12, TNIK, TNIP1, TNIP2, TNIP3, TNK2, TNKS, TNKS2, TNNC1, TNNC2, TNNI2, TNNI3,
TNNI3K, TNPO1, TNPO2, TNPO3, TNR, TNRC18, TNRC6A, TNRC6B, TNRC6C, TNS1, TNS2, TNS3, TOB1, TOB2, TOE1, TOLLIP, TOM1, TOM1L1, TOM1L2, TOMM20, TOMM22, TOMM34, TOMM40, TOMM40L, TOMM5,
TOMM7, TOMM70, TOP1, TOP1MT, TOP2A, TOP2B, TOP3B, TOR1A, TOR1AIP1, TOR1AIP2, TOR3A, TOX, TOX3, TOX4, TP53BP1, TP53BP2, TP53I11, TP53I3, TP53RK, TP63, TPBG, TPCN1, TPD52, TPD52L1, TPD52L2,
TPGS2, TPI1, TPM1, TPM2, TPM4, TPMT, TPP1, TPP2, TPPP, TPPP3, TPR, TPRG1L, TPRKB, TPRN, TPT1, TRA2A, TRA2B, TRABD, TRADD, TRAF2, TRAF3, TRAF3IP2, TRAF4, TRAF6, TRAF7,
TRAK1, TRAK2, TRAM1, TRANK1, TRAP1, TRAPPC1, TRAPPC10, TRAPPC11, TRAPPC12, TRAPPC13, TRAPPC14, TRAPPC2, TRAPPC2L, TRAPPC3, TRAPPC4, TRAPPC5, TRAPPC6A, TRAPPC6B, TRAPPC8, TRAPPC9, TRDN, TRIAP1, TRIB1, TRIB2, TRIM10,
TRIM13, TRIM16, TRIM16L, TRIM2, TRIM21, TRIM22, TRIM23, TRIM24, TRIM25, TRIM26, TRIM27, TRIM28, TRIM3, TRIM32, TRIM33, TRIM36, TRIM37, TRIM38, TRIM4, TRIM41, TRIM44, TRIM45, TRIM46, TRIM47, TRIM51,
TRIM56, TRIM62, TRIM63, TRIM65, TRIM67, TRIM68, TRIM7, TRIM73, TRIM74, TRIM8, TRIM9, TRIO, TRIOBP, TRIP10, TRIP11, TRIP12, TRIP4, TRIP6, TRIQK, TRIR, TRMT1, TRMT10C, TRMT11, TRMT112, TRMT1L,
TRMT2A, TRMT2B, TRMT5, TRMT6, TRMT61A, TRMT61B, TRMU, TRNAU1AP, TRNT1, TRO, TRPM1, TRPM3, TRPM4, TRPM7, TRPS1, TRPT1, TRPV2, TRPV5, TRPV6, TRRAP, TRUB1, TSC1, TSC2, TSC22D1, TSC22D2,
TSC22D3, TSC22D4, TSEN15, TSEN34, TSFM, TSG101, TSHZ2, TSKS, TSKU, TSLIG2, TSLIG3A, TSLIG3B, TSLIG3C, TSN, TSNAX, TSPAN13, TSPAN14, TSPAN15, TSPAN19, TSPAN3, TSPAN4, TSPAN6, TSPAN7, TSPAN8, TSPAN9,
TSPO, TSPOAP1, TSPYL1, TSPYL2, TSPYL4, TSPYL5, TSR1, TSR2, TSR3, TSSC4, TSSK3, TST, TSTD1, TTBK1, TTC1, TTC13, TTC14, TTC17, TTC19, TTC21A, TTC21B, TTC23, TTC27, TTC28, TTC29,
TTC3, TTC32, TTC33, TTC38, TTC39A, TTC39B, TTC39C, TTC4, TTC5, TTC6, TTC7A, TTC7B, TTC8, TTC9, TTC9B, TTC9C, TTF2, TTI1, TTL, TTLL12, TTLL6, TTLL7, TTLL8, TTN, TTR,
TTYH1, TTYH2, TUB, TUBA1A, TUBA1B, TUBA1C, TUBA3C, TUBA3D, TUBA3E, TUBA4A, TUBA8, TUBAL3, TUBB, TUBB1, TUBB2A, TUBB2B, TUBB3, TUBB4A, TUBB4B, TUBB6, TUBB8, TUBD1, TUBG1, TUBG2, TUBGCP2,
TUBGCP3, TUBGCP4, TUBGCP5, TUBGCP6, TUFM, TULP1, TULP3, TUSC2, TUSC3, TUT1, TUT4, TWF1, TWF2, TWIST1, TWIST2, TXLNA, TXLNG, TXN, TXN2, TXNDC11, TXNDC12, TXNDC15, TXNDC17, TXNDC5, TXNDC9,
TXNIP, TXNL1, TXNL4A, TXNL4B, TXNRD1, TYK2, TYMP, TYR, TYRO3, TYROBP, TYRP1, TYW1, TYW3, TYW5, U2AF1, U2AF1L4, U2AF2, U2SURP, UACA, UAP1, UAP1L1, UBA1, UBA2, UBA3, UBA5,
UBA52, UBA6, UBA7, UBAC1, UBAC2, UBAP1, UBAP2, UBAP2L, UBASH3B, UBB, UBC, UBE2A, UBE2B, UBE2C, UBE2D1, UBE2D2, UBE2D3, UBE2D4, UBE2E1, UBE2E2, UBE2E3, UBE2F, UBE2G1, UBE2H, UBE2I,
UBE2J1, UBE2K, UBE2L3, UBE2L6, UBE2M, UBE2N, UBE2NL, UBE2O, UBE2Q1, UBE2Q2, UBE2QL1, UBE2R2, UBE2S, UBE2V1, UBE2V2, UBE2Z, UBE3A, UBE3B, UBE3C, UBE3D, UBE4A, UBE4B, UBFD1, UBL3, UBL4A,
UBL5, UBL7, UBLCP1, UBN1, UBP1, UBQLN1, UBQLN2, UBQLN4, UBR1, UBR2, UBR3, UBR4, UBR5, UBR7, UBTD1, UBTD2, UBTF, UBXN1, UBXN11, UBXN2B, UBXN4, UBXN6, UBXN7, UCHL1, UCHL3,
UCHL5, UCK1, UCKL1, UCMA, UCP2, UEVLD, UFC1, UFD1, UFL1, UFM1, UFSP2, UGCG, UGDH, UGGT1, UGGT2, UGP2, UGT1A4, UGT3A1, UGT8, UHMK1, UHRF2, UIMC1, ULK1, ULK3, ULK4,
UMPS, UNC119, UNC119B, UNC13A, UNC13B, UNC13C, UNC45A, UNC50, UNC5A, UNC5B, UNC5D, UNC80, UNCX, UNG, UNK, UNKL, UPF1, UPF2, UPF3A, UPF3B, UPK3B, UPRT, UQCC1, UQCC2, UQCC5,
UQCR10, UQCR11, UQCRB, UQCRC1, UQCRC2, UQCRFS1, UQCRH, UQCRQ, URB1, URI1, URM1, UROD, UROS, USB1, USE1, USF1, USF2, USH1C, USHBP1, USO1, USP1, USP10, USP11, USP12, USP13,
USP14, USP15, USP16, USP19, USP20, USP21, USP22, USP24, USP25, USP3, USP30, USP32, USP33, USP34, USP35, USP39, USP4, USP43, USP46, USP47, USP48, USP5, USP53, USP6, USP7,
USP8, USP9X, USP9Y, USPL1, UTP11, UTP14A, UTP14C, UTP15, UTP18, UTP20, UTP23, UTP4, UTP6, UTRN, UTY, UVRAG, UXS1, UXT, VAC14, VAMP1, VAMP2, VAMP3, VAMP4, VAMP5, VAMP7,
VAMP8, VANGL2, VAPA, VAPB, VARS1, VARS2, VASH1, VASN, VASP, VAT1, VAT1L, VAV2, VAV3, VAX1, VAX2, VBP1, VCAM1, VCL, VCP, VCPIP1, VDAC1, VDAC2, VDAC3, VEGFA, VEGFB,
VENTX, VEZF1, VEZT, VGF, VGLL4, VIM, VIPAS39, VIPR2, VIRMA, VKORC1, VKORC1L1, VLDLR, VMA12, VMA21, VMA22, VMAC, VMP1, VOPP1, VPS13A, VPS13B, VPS13C, VPS13D, VPS16, VPS18, VPS25,
VPS26A, VPS26B, VPS26C, VPS28, VPS29, VPS33A, VPS33B, VPS35, VPS35L, VPS36, VPS37A, VPS37B, VPS37C, VPS39, VPS41, VPS45, VPS4A, VPS4B, VPS50, VPS51, VPS52, VPS53, VPS54, VPS72, VPS8,
VPS9D1, VRK1, VRK3, VSIR, VSNL1, VSTM4, VSX1, VSX2, VTA1, VTI1A, VTI1B, VWA1, VWA3A, VWA3B, VWA5A, VWA5B1, VWA7, VWA8, VWF, WAC, WAPL, WARS1, WARS2, WASF1, WASF2,
WASF3, WASH4P, WASHC2A, WASHC3, WASHC4, WASHC5, WASL, WBP11, WBP1L, WBP2, WBP4, WDFY1, WDFY2, WDFY3, WDPCP, WDR1, WDR11, WDR12, WDR13, WDR17, WDR18, WDR19, WDR20, WDR24, WDR25,
WDR26, WDR3, WDR33, WDR35, WDR36, WDR37, WDR4, WDR41, WDR43, WDR44, WDR45, WDR45B, WDR46, WDR47, WDR48, WDR5, WDR54, WDR55, WDR59, WDR6, WDR64, WDR7, WDR70, WDR73, WDR77,
WDR81, WDR82, WDR83, WDR83OS, WDR87, WDR89, WDR91, WDSUB1, WDTC1, WEE2, WFDC1, WFDC3, WFS1, WIF1, WIPF1, WIPF2, WIPF3, WIPI1, WIPI2, WIZ, WLS, WNK1, WNK2, WNK3, WNK4,
WNT10B, WNT3A, WRAP53, WRAP73, WRNIP1, WSB1, WSB2, WTAP, WWC1, WWC2, WWC3, WWOX, WWP1, WWP2, WWTR1, XAB2, XAGE2, XBP1, XDH, XIAP, XIRP1, XIRP2, XKR8, XPA, XPC,
XPNPEP1, XPNPEP3, XPO1, XPO4, XPO5, XPO6, XPO7, XPOT, XRCC1, XRCC2, XRCC4, XRCC5, XRCC6, XRN1, XRN2, XXYLT1, XYLB, XYLT1, YAF2, YAP1, YARS1, YARS2, YBEY, YBX1, YBX2,
YBX3, YDJC, YEATS2, YEATS4, YES1, YIF1A, YIF1B, YIPF1, YIPF2, YIPF3, YIPF4, YIPF5, YIPF6, YJU2, YJU2B, YKT6, YLPM1, YME1L1, YOD1, YPEL1, YPEL5, YRDC, YS003, YTHDC1, YTHDC2,
YTHDF1, YTHDF2, YWHAB, YWHAE, YWHAG, YWHAH, YWHAQ, YWHAZ, YY1, YY1AP1, YY2, ZBBX, ZBED1, ZBED10P, ZBED5, ZBTB16, ZBTB18, ZBTB20, ZBTB21, ZBTB22, ZBTB24, ZBTB38, ZBTB4, ZBTB40, ZBTB44,
ZBTB48, ZBTB7A, ZBTB9, ZC2HC1A, ZC3H11A, ZC3H13, ZC3H14, ZC3H15, ZC3H18, ZC3H4, ZC3H6, ZC3H7A, ZC3H7B, ZC3HAV1, ZC3HC1, ZCCHC10, ZCCHC12, ZCCHC17, ZCCHC24, ZCCHC8, ZCCHC9, ZCRB1, ZDBF2, ZDHHC11, ZDHHC13,
ZDHHC17, ZDHHC18, ZDHHC19, ZDHHC2, ZDHHC20, ZDHHC3, ZDHHC5, ZDHHC6, ZDHHC7, ZDHHC8, ZEB1, ZEB2, ZER1, ZFAND2B, ZFAND3, ZFAND4, ZFAND5, ZFAND6, ZFC3H1, ZFHX2, ZFHX3, ZFP14, ZFP2, ZFP28, ZFP3,
ZFP36, ZFP36L1, ZFP36L2, ZFP42, ZFP57, ZFP62, ZFP64, ZFP69, ZFP91, ZFPL1, ZFR, ZFR2, ZFTRAF1, ZFX, ZFY, ZFYVE1, ZFYVE16, ZFYVE19, ZFYVE21, ZFYVE26, ZFYVE27, ZGPAT, ZGRF1, ZHX1, ZHX2,
ZHX3, ZIC1, ZIC2, ZIM3, ZKSCAN1, ZKSCAN4, ZKSCAN7, ZMAT2, ZMAT4, ZMIZ1, ZMIZ2, ZMPSTE24, ZMYM2, ZMYM3, ZMYM4, ZMYM6, ZMYND11, ZMYND19, ZMYND8, ZNF100, ZNF107, ZNF117, ZNF135, ZNF138, ZNF141,
ZNF143, ZNF146, ZNF148, ZNF160, ZNF165, ZNF175, ZNF18, ZNF181, ZNF184, ZNF189, ZNF195, ZNF197, ZNF207, ZNF208, ZNF212, ZNF219, ZNF22, ZNF227, ZNF229, ZNF230, ZNF233, ZNF235, ZNF236, ZNF24, ZNF254,
ZNF257, ZNF266, ZNF267, ZNF28, ZNF280C, ZNF281, ZNF284, ZNF287, ZNF292, ZNF30, ZNF300, ZNF311, ZNF318, ZNF319, ZNF32, ZNF320, ZNF326, ZNF331, ZNF337, ZNF34, ZNF346, ZNF347, ZNF354A, ZNF354B, ZNF354C,
ZNF362, ZNF365, ZNF384, ZNF385A, ZNF385B, ZNF385D, ZNF394, ZNF395, ZNF397, ZNF407, ZNF408, ZNF410, ZNF414, ZNF415, ZNF419, ZNF420, ZNF423, ZNF428, ZNF429, ZNF43, ZNF430, ZNF431, ZNF444, ZNF445, ZNF449,
ZNF45, ZNF451, ZNF454, ZNF460, ZNF462, ZNF468, ZNF471, ZNF473, ZNF479, ZNF480, ZNF483, ZNF484, ZNF485, ZNF492, ZNF493, ZNF501, ZNF502, ZNF503, ZNF506, ZNF511, ZNF512, ZNF512B, ZNF516, ZNF518B, ZNF519,
ZNF521, ZNF525, ZNF526, ZNF528, ZNF529, ZNF532, ZNF534, ZNF536, ZNF540, ZNF541, ZNF546, ZNF547, ZNF552, ZNF554, ZNF557, ZNF560, ZNF562, ZNF565, ZNF567, ZNF568, ZNF570, ZNF571, ZNF574, ZNF579, ZNF581,
ZNF585A, ZNF594, ZNF597, ZNF599, ZNF600, ZNF605, ZNF606, ZNF607, ZNF609, ZNF611, ZNF615, ZNF616, ZNF621, ZNF622, ZNF624, ZNF626, ZNF627, ZNF629, ZNF638, ZNF641, ZNF646, ZNF652, ZNF66, ZNF660, ZNF664,
ZNF665, ZNF669, ZNF670, ZNF671, ZNF672, ZNF675, ZNF676, ZNF677, ZNF678, ZNF680, ZNF681, ZNF682, ZNF687, ZNF689, ZNF691, ZNF692, ZNF695, ZNF7, ZNF701, ZNF704, ZNF706, ZNF708, ZNF709, ZNF709P, ZNF711,
ZNF713, ZNF714, ZNF716, ZNF721, ZNF724, ZNF726, ZNF730, ZNF732, ZNF736, ZNF74, ZNF747, ZNF749, ZNF75A, ZNF75D, ZNF76, ZNF765, ZNF766, ZNF768, ZNF780B, ZNF781, ZNF782, ZNF786, ZNF787, ZNF788P, ZNF789,
ZNF79, ZNF791, ZNF800, ZNF804A, ZNF804B, ZNF808, ZNF813, ZNF816, ZNF823, ZNF827, ZNF83, ZNF830, ZNF831, ZNF836, ZNF841, ZNF845, ZNF85, ZNF860, ZNF875, ZNF879, ZNF880, ZNF90, ZNF91, ZNF92, ZNF93,
ZNF98, ZNFX1, ZNG1A, ZNG1B, ZNG1E, ZNG1F, ZNHIT1, ZNHIT6, ZNRF2, ZNRF4, ZP3, ZPR1, ZRANB1, ZRANB2, ZRSR2, ZRSR2P1, ZSCAN12, ZSCAN18, ZSCAN2, ZSCAN20, ZSCAN21, ZSCAN22, ZSCAN29, ZSWIM5, ZSWIM8,
ZUP1, ZW10, ZXDA, ZXDB, ZYG11A, ZYG11B, ZYX, ZZEF1
